microRNA: gga-miR-2984-3p
Species: Gallus gallus
Database: miRDB v6.0
Method: targets predicted by MirTarget, scored from 50 to 100; a score above 80 is most likely real

Predicted targets, score 80 to 90 (115):
ACVR1C ADAMTS18 ADGRD1 ADK AGTPBP1 AP1AR API5 ARFGEF1 BCL7A BEND3 BRD9 CACHD1 CACNA1D CAPN9 CASK CCAR1 CCDC88B CCNI2 CDK17 CERT1 CHST6 CLK4 DCBLD1 DDX43 DNAAF9
DR1 DUSP19 EFCAB11 EPC2 EPHX1 FAM198B GEN1 GPN3 GPRIN2 GREM2 GRK5 HCCS HDAC4 IL1RL2 IL33R INO80C INTS6 KCNQ5 KIAA1549L KIF5B KLF6 LATS1 LGR5 LOC101749641 LOC101752135
LOC107050459 LOC107054471 LOC121106448 LOC419333 LOC428250 LRRC19 MAT2B MEGF10 METTL11B MTRFR NAA60 NAPEPLD NIPSNAP2 PARPBP PCDH9 PDS5B PIGK PIP5K1B PLCXD2 PPP1CC PRSS35 PTN PXDC1 RAB8B RBPJ
RCAN3 RICTOR RIMKLB SHANK2 SLC30A10 SLC30A9 SLC46A3 SLC6A2 SMIM8 SNTB1 SNW1 SPON2 STC2 STK39 SUCO SYT14 TAB3 TAOK3 TCP11 TECRL THBS4 THG1L THRB TLL2 TMEM135
TMEM163 TMX4 TNS3 TPPP TRIM23 TRPM7 TRPS1 TWSG1 UBE2D2 UBE2E1 UBR3 VPS13A WWOX ZNF280D ZNF831

Predicted targets, score 90 to 100 (25):
ADD3 ANKRD28 COLEC12 DNAJB6 DOK6 EMB EPB41L1 FFAR4 FUT9 GPR63 HECW2 HS3ST5 KDM3B KLHL15 MBTD1 NAPB PAK3 PCNX2 RAB12 RNF141 SLC6A11 SLITRK1 ST6GALNAC5 TBC1D4 TMEM38B

Transcript models since retired from RefSeq, score 80 or more (97):
- XM_004935338
- XM_015293005
- XM_015278958
- XM_015286888
- XM_015295366
- XM_015292984
- XM_015293002
- XM_015292997
- XM_015283854
- XM_015283954
- XM_015292978
- XM_015292982
- XM_015278284
- XM_015277811
- XM_004935779
- XM_004939409
- XM_418070
- XM_004940409
- XM_015292999
- XM_015281326
- XM_015295808
- XM_015292613
- XM_015292988
- XM_015292985
- XM_015292114
- XM_015292991
- XM_015289489
- XM_015295822
- XM_015283860
- XM_015286887
- XM_015281793
- XM_015282673
- XM_015292977
- XM_015286885
- XM_416915
- XM_015292990
- XM_015296546
- XM_015286882
- XM_015293000
- XM_015292986
- XM_015292976
- XM_015295800
- XM_015277636
- XM_015293507
- XM_015289177
- XM_015295365
- XM_015286883
- XM_419968
- XM_015292980
- XM_015286886
- XM_015292989
- XM_015295825
- XM_015292993
- XM_015290566
- XM_015296545
- XM_015295360
- XM_015283859
- XM_015298876
- XM_015292614
- XM_015283857
- XM_015292115
- XM_015276506
- XM_015292615
- XM_015293519
- XM_015277812
- XM_015277635
- XM_015283042
- XM_015281763
- XM_015297552
- XM_015292979
- XM_015290568
- XM_015274672
- XM_015295361
- XM_015292618
- XM_015295814
- XM_015281325
- XM_015292992
- XM_015292994
- XM_015292975
- XM_015277815
- XM_015295367
- XM_015293518
- XM_003641234
- XM_015292983
- XM_015277379
- XM_004937284
- XM_004939408
- XM_004937283
- XM_015284547
- XM_015284488
- XM_015292784
- XM_415108
- XM_015277634
- XM_015302242
- XM_015286890
- XM_015281323
- XM_015292981
